Organism: Mus musculus
Source: MSigDB 2026.2.Mm, Mammalian Phenotype Ontology

Members (122):
AB124611, Acad11, Acsl5, Afap1l2, AI429214, Asxl2, Atp1b1, Bnipl, C2cd4a, Calm1, Cap2, Ccin, Cct8l1, Chrdl1, Clcnkb, Col1a1, Cyp27a1, Dll1, Dmd, Dsg2, Dsp, Dusp11, Ecrg4, Elovl5, Enkd1,
Eno2, Esrrg, Eva1a, Eya3, Fam13b, Fastkd5, Fbrsl1, Fbxo42, Fnip1, Foxo3, Foxp2, Frmd6, Gaa, Gatm, Gba1, Gde1, Ggnbp2, Gja1, Gja5, Gria2, Gsk3a, Gtf2h3, Homer2, Hopx, Idua,
Ighmbp2, Il25, Ing5, Ino80, Irx3, Kcnq1, Klf16, Ldb3, Lemd2, Lep, Lmna, Map9, Mgrn1, Mir1a-1, Mir1a-2, Mtmr6, Mto1, Mvb12a, Mxd4, Mybpc3, Myh4, Mylk3, Nalf1, Nhs, Nicn1,
Nkx2-5, Nos1ap, Nrip3, Nsun5, Ntf5, Pcdhb9, Pcm1, Pdzk1ip1, Pierce2, Pipox, Pitx2, Plscr1, Prdm12, Psd3, Ptp4a2, Rangrf, Rbl1, Rbm20, Rcan3, Sccpdh, Scn5a, Scube3, Setd2, Sgcd, Slc41a2,
Smad7, Smim20, Spata45, Srrm1, Srsf5, Ssu2, Svep1, Syne1, Tagln2, Tbx3, Tbx5, Thoc6, Thra, Trmt1, Ttc29, Usp35, Vcl, Vegfa, Xirp1, Zc3h7b, Zfp280d, Zng1

Gene list: MP_ABNORMAL_QRS_COMPLEX
anomaly in the largest-amplitude portion of the ECG, caused by currents generated when the ventricles depolarize prior to their contraction
Exact source: MP:0003898
